# HIF1A (hypoxia inducible factor 1 subunit alpha)

Organism: Homo sapiens
Source: ChEA3 tissue library, colon
Content: genes co-expressed with the factor in samples of this tissue

Co-expressed genes (299):
INHBA, ELL2, FAP, GREM1, CDH11, TRAM2, VEGFC, PRRX1, DOK5, MAP1B, FBN1, SEPTIN11, LOX, NID2, ALDH1L2, FGF2, ITGB1P1, CREB3L2, FRMD6, MYO1B, PAPPA, RP11-309L24.6, CALU, CEP170, ADAM12,
ACAN, ARID5B, HEG1, CMKLR2, DCBLD1, ACTC1, NEK7, TPM4, NTM, MAP1A, DLC1, HAS2, AC008522.1, FAM180A, ADAMTS2, WI2-1896O14.1, ADGRL2, PLPPR4, EXT1, CKAP4, ITGBL1, PCDHGC5, VCAN, BACE1, SPOCK1,
PEA15, EHD3, PDE1C, CCDC80, SCUBE3, KIAA1549L, RP11-136F16.2, LAMC1, GDF6, GMNC, LPAR1, FAM204CP, SNAI2, FGF5, MRAS, FST, PRKD1, CDH2, DAB2, CALHM5, BMPR2, UACA, ADAMTS12, C2CD2, CYP1B1,
GPR176, KCND2, FN1, ALCAM, ATP10D, RPS20P20, CDC42EP3, PALM2AKAP2, RAPH1, CHSY1, LTBP2, ZNF804A, KCNK2, MMP2, ITGA11, SEC24D, CSGALNACT2, RP11-272L13.4, RAP1BP1, RP11-81B10.2, AC006116.27, GLIS3, UBE2CP3, ANTXR1, ARSB,
CCN2, SGCB, AK5, VGLL3, PCDH10, ASAP1, RGS4, EPG5, ALPK2, PCDHGA12, INSYN2B, DGKI, GLI2, KIRREL1, NRG1, CLMP, DDAH1, ANXA5, OXTR, SERPINE2, WDR44, SULF1, F2R, BNC1, NAV1,
NCOA3, BGN, TWSG1, TMEM263, PLS3, RAB3B, ARCN1, PKD2, CDK14, AC068491.3, TNFRSF11B, TIMP2, DRAM1, GPR68, MFAP5, UGCG, RP5-1046G13.2, ITGAV, FSTL1, CCDC85A, CDR1, RPS12P5, EPHA5, BMPER, RP11-57K17.1,
EDNRA, MEOX2, AIDA, LUM, SGIP1, H1-1, MEDAG, CTHRC1, C8orf48, DEGS1, PCDHGA2, NLRP10, NREP, COL8A1, RAI14, BPNT2, LHFPL6, PABPC4L, ACSL4, XYLT1, CXCL1, CYP2F2P, HIPK2, SH3PXD2B, RHOA,
ARSJ, GLIPR1, RSU1, SERINC3, EDA2R, LTBP1, MBNL2, NRP1, RP11-359H3.4, MAP4K4, ZC3H7A, BICC1, TMEM47, MMP3, GPX8, TMX3, GSK3B, SUSD5, FBN2, ATP13A3, IL1R1, ACVR1, AC009237.2, UCHL1, SEC24A,
SERINC1, TMEM200A, AGGF1P3, CCDC71L, LMAN1, ITGB1, PTX3, STOM, RPL12P20, NRK, PRPH2, MPZL1, STK32B, PICALM, STC2, RP11-762B21.5, WNK1, SEC63, BCAT1, CLIC4, SPARC, PPP1R3C, RAB31, DSE, PDCD1LG2,
C1orf198, ZMAT3, FHIP2A, WNT5A, SEPTIN2, HMCN1, IGFBP3, MTRNR2L6, FICD, POSTN, IGFBP4, COPB1, HSPB2, MN1, AC133644.3, DSEL, KRTAP1-5, KLF7, RGS7, GRIA3, ADAM9, THBS2, TWIST2, COL5A2, HIVEP2,
NAV3, FILIP1L, CALD1, F2RL2, RTL9, SCN9A, DKK3, TPST1, TMEM39A, AHR, RIMOC1, TPM1, EBF2, PCDHGC4, SASH1, CTD-2339M3.1, RP11-556O9.3, PCDHGA7, CLIP3, ANKRD50, CRIM1, KCTD10, COL12A1, LOXL3, IKBIP,
TSLIG3A, WWC2, HIVEP1, IGFBP7, PAK2, FCHSD2, KCND3, ELK3, OLFM1, ACTR3, CORO1C, PTGFR, STAT1, GABRA5, DACT1, FAM167A, FBLN5, ARFGAP3, RP11-417N10.3, DDR2, PXDN, FAM114A1, FGF1, TPBG
